Organism: Homo sapiens
Source: Harmonizome dataset GeneRIF Biological Term Annotations
Set type: biological term
Association: gene-biological term associations from literature-supported statements describing functions of genes
Measurement: association by literature curation

Genes (11):
CLU, EPAS1, INHA, LGALS3, MME, PAX2, PAX8, PLAGL1, TBXT, VHL, VTN

Set: hemangioblastoma
